Organism: Homo sapiens
Source: DisGeNET, all sources
Class: Finding

Score 0.1 to 0.3 (39):
ABCA4, DDC, MT-ND1, MT-ND2, MT-ND3, NDUFA1, NDUFA6, NDUFB3, NDUFB9, NDUFB10, NDUFS1, NDUFS2, NDUFS3, NDUFV1, NDUFS4, NDUFS6, NDUFS8, NDUFV2, PRPH2, SLC2A1, ELOVL4, SLC35A2, PROM1, NDUFAF3, NDUFAF4,
PSAT1, NDUFAF1, TIMMDC1, NDUFB11, CNGB3, FOXRED1, TMEM126B, FIGNL1, NDUFAF5, NUBPL, NKX6-2, NDUFAF2, NDUFA11, NDUFS7

Disease: Paroxysmal involuntary eye movements
UMLS: C1847515
